Organism: Homo sapiens
Source: GenCC gene-disease validity submissions

Genes (1):
- HES7 (hes family bHLH transcription factor 7): strong (autosomal recessive, Labcorp Genetics (formerly Invitae)) PMID:11641270 PMID:18775957; strong (autosomal recessive, PanelApp Australia) PMID:18775957 PMID:20087400

Disease: spondylocostal dysostosis 4, autosomal recessive
Identifier: MONDO:0013366
